Set: Cytidine
Species: Homo sapiens
Database: Harmonizome dataset CTD Gene-Chemical Interactions
Description: A pyrimidine nucleoside in which cytosine is attached to ribofuranose via a beta-N(1)-glycosidic bond. (Chemical Entities of Biological Interest Ontology, CHEBI_17562)
Link: http://ctdbase.org/detail.go?type=chem&acc=D003562
Set type: chemical
Association: gene-chemical associations by manual literature curation
Measurement: association by literature curation

Genes (7):
SLC29A1, ADORA1, GYPA, UPP1, SLC29A2, ADORA2A, SLC28A1
